# rRNA (adenine-N6,N6-)-dimethyltransferase activity

Organism: Aspergillus nidulans FGSC A4
Source: Gene Ontology annotations
Aspect: molecular function
Evidence codes: IBA biological aspect of ancestor; IEA electronic annotation

Catalysis of the dimethylation of two adjacent adenine residues in a rRNA, using S-adenosyl-L-methionine as a methyl donor.

Genes annotated directly (1):
- ANIA_03313 (dimethyladenosine transferase): enables, IBA; IEA

Identifier: GO:0000179
Synonyms: 18S rRNA dimethylase activity; dimethyladenosine transferase activity; S-adenosylmethionine-6-N', N'-adenosyl(rRNA) dimethyltransferase activity
Parent terms: is a N-methyltransferase activity; is a rRNA (adenine) methyltransferase activity
Child terms with annotated genes: 18S rRNA (adenine(1779)-N(6)/adenine(1780)-N(6))-dimethyltransferase activity (1)
